# HOXA7 (homeobox A7)

Organism: Homo sapiens
Source: ChEA3, GTEx co-expression library
Content: the 300 genes whose expression follows the factor's most closely across GTEx samples

Co-expressed genes (300):
HOXC9, HOXA-AS3, HOXA6, HOXC-AS1, HOXC10, HOXA10, HOXA9, PREP, HOXA10-AS, KIF16B, BRF2, ZNF703, TBX15, PRKAR2A, NAA50, OGFOD1, ABRAXAS2, MID2, MAPKAPK5, AIMP2, ART1, WDR70, MYOZ1, ANKRD23, ACVR2B-AS1,
CUL4A, CUL5, AP4E1, RAPSN, RWDD2B, OPTN, FHL3, PRECSIT, HOXC-AS2, CLIP1, CNBP, PPP6C, NAF1, ALKBH3, RAD23A, FEM1A, UTP11, CACNG6, STAC3, PSMD7, AKT1S1, TMEM11, JSRP1, CDKAL1, PLAA,
SETD7, TMOD4, CACNA1S, MNAT1, LBX1, DDX19A, RPUSD4, CUTC, DUSP29, CACNG1, AMPD1, NHEJ1, SCN4A, ADSL, PYGM, LINC01372, PGPEP1L, SAMM50, USP13, TRIM72, PTPN14, RRP15, LRRC38, RYR1, TYW1,
CYB5R1, KLHL41, TMEM38B, MYBPC1, PSMC2, FYCO1, HOXC8, KLHL27, HECTD1, SIX1, LRRC47, UBE2G1, MYOT, RASA4B, BCL2L13, ATF1, SYPL2, CHRNB1, TNNT1, TNNI2, LINC02541, IDI2, ITIH6, PRKAB2, MYL11,
CDYL, CASQ1, CDNF, IARS2, PCBD2, PSMD3, TNNI1, MRPS18A, CHRNA10, MAMSTR, ZNF16, MYL1, DET1, PSMC1, PRKRA, ASB16, MEF2D, TAF12-DT, UBE3A, ANKRD39, ALKBH8, COQ8A, NSMCE2, NEU3, KPNA3,
USP39, KPNA1, EN1, SMTNL1, EFL1, AAMDC, DEPTOR, TMEM9B-AS1, ZCCHC4, PHKG1, PGM1, MED14, RASA4, SMTNL2, LRRC30, SQSTM1, DCAF6, UEVLD, HIF1AN, KRR1, RNF123, RWDD4, TNNC2, NFE2L1, AIMP1,
DHX29, LINGO4, USO1, YIPF7, CHMP1B, IMMP2L, ASB8, CKM, PSMA7, CCDC43, EIF2B3, KCNA7, NUDT19, PPP2R3A, PRPF18, MAVS, DUSP13B, NRIP1, TMEM233, TRDN, MYLK2, SRFBP1, UBE3C, HMGN3-AS1, KEAP1,
UBR3, FOXN3, TNNT3, PRKAG3, ADSS1, DPH6, USP19, KLHL40, ENO3, BEST3, DNAJB6, PROB1, CLCN1, MYBPC2, ASB12, RAB12, ATP1B4, TMEM38A, EIF3C, MRPL58, HOXC5, ASB2, GTPBP8, EGLN1, TRIM32,
TCEA3, TPM3, PSMD11, APOOL, CEBPZ, JPH1, ABCF1, HYAL4, CLTCL1, CAP2, TRIM52-AS1, MRPL9, NEB, EXOC4, CAPN3, FASTKD2, POPDC3, IP6K3, C10orf71, SIX4, CDC5L, SYNC, RPAP1, PDCD2L, GRSF1,
KLHL33, ABRAXAS1, ZNF383, ZW10, HJV, UBAC1, LGR5, HOXC6, MCPH1, MAPK12, LINC01956, ECPAS, SATL1, SMAD1, SNORA31B, MRLN, TIMM23B, PRKAG1, NARS2, LMO1, COA7, ATP2A1, TXLNB, CAV3, KPNA4,
VGLL2, PHKA1, WWP1, RPA1, PHTF2, LMOD3, ACTA1, RNFT1-DT, MUSTN1, NT5C1A, ANXA7, ZCWPW2, RRN3, INO80, UCP3, KLHL34, STAG1, OSBPL11, FAM185A, GCFC2, NOP9, TATDN1, ZNF774, PSMD1, FLII,
SLC36A2, RFX7, MIR1-1HG, PITX3, FTCDNL1, MRPL14, CHCHD3, NEDD4, SH3BGR, SLN, KTN1-AS1, PPP1R27, CA3, SGCA, UBQLN1, HSPB6, EYA4, UBXN2A, CAND2, MYPN, TTC33, PTCD2, EIF3A, CSDE1, PDAP1
